microRNA set: GO0070286 axonemal dynein complex assembly
Species: Homo sapiens
Database: miEAA, miRWalk GO mature

microRNAs (2):
hsa-miR-124-3p, hsa-miR-335-5p
